Organism: Homo sapiens
Source: Probes & Drugs

Targets (4):
- BIRC2 (baculoviral IAP repeat containing 2): biochemical pActivity 7.22
- BIRC3 (baculoviral IAP repeat containing 3): biochemical pActivity 7.36
- BIRC7 (baculoviral IAP repeat containing 7): covalent; biochemical pActivity 7.37
- XIAP (X-linked inhibitor of apoptosis): biochemical pActivity 6.83

Compound: PD224753
